Transcription factor: Foxa3 (forkhead box A3)
Species: Mus musculus
Database: UniBind robust binding sites
Method: ChIP-seq peaks with a well-placed motif match, within 1000 bases of a transcription start site; from most of the collection's experiments

Genes with a site, most supported first (885):
Slc40a1, Eef1b2, Ndufs1, Klf7, Ngef, Neu2, Hes6, Elk4, Nr5a2, F13b, Cfhr1, Mpzl1, Apoa2, Alyref2, ENSMUSG00000094668, Cox20, ENSMUSG00000086350, Gm37650, Zbtb2, Med23, Zbtb24, Pcbd1, ENSMUSG00000111941, Col18a1, Gm47015,
Tmem259, ENSMUSG00000095615, Nr2c1, ENSMUSG00000112082, Gm34983, Apon, Apof, Or10i1-ps1, Gm11963, Tbrg4, Slu7, Gm12265, Mir5100, Per1, Ctdnep1, Elp5, ENSMUSG00000105100, Gm21988, Rnasek, Ggt6, Aatf, Bcas3os2, ENSMUSG00000082507, Igfbp4, Tmub2,
Hexim2, Reno1, ENSMUSG00000043993, Apob, Cbll1, Gm29541, Hbp1, Max, Aldh6a1, Lin52, Serpina11, Gm34667, Slc17a2, Gfod1, Tut7, ENSMUSG00000114354, Gm48500, Dapk1, Gm47603, Zfp874b, Adgrv1, Fcho2, Ptcd2, Mrps27, Smim15,
Oxsm, Gm47794, ENSMUSG00000114349, Gm23946, Fdft1, Xpo7, Cog3, Fbxl3, Mbnl2, Ttc33, ENSMUSG00000087532, Marchf6, Vps13b, ENSMUSG00000115829, Deptor, Trib1, Gsdmd, ENSMUSG00000116120, Cyb5r3, Tymp, 4833422M21Rik, Tfap4, Etv5, Ahsg, Lrrc58,
Cd47, Mir99ahg, ENSMUSG00000116846, Gm49961, Plg, Gm49959, Fkbp5, Marchf2, Pfdn6, Wdr46, Slc39a7, Rxrb, Gm20427, D17H6S53E, Gm20522, H2-T24, Rnf39, Adgrf5, Ccnd3, Hdgfl2, Crb3, Slc25a23, Ralbp1, ENSMUSG00000117335, Arhgap12,
Dsc2, Smad7, ENSMUSG00000089744, Prdx5, Macrod1, Zfp91, Lpxn, Gm44505, Gm50136, A1cf, Frat1, Pi4k2a, Cpn1, Habp2, Gm37975, Arl5b, Nsun6, Gm38257, Otud1, Il1rn, Rif1, ENSMUSG00000109667, ENSMUSG00000082152, Gm13872, Gm13885,
ENSMUSG00000099470, Ndufaf1, Kiz, Psmf1, Sox12, Hnf4aos, Taf4, 4921531C22Rik, Pag1, A930001A20Rik, Naaladl2, Ect2, 1700125G22Rik, Pik3ca, Hspa4l, 4930577N17Rik, ENSMUSG00000103641, Fgb, Sh3d19, Efna1, Otud7b, Txnip, Gm43099, Tstd3, Trim14,
Gm16731, Megf9, Ptprd, E130102H24Rik, Slc35d1, C8b, Pum1, Pdik1l, Gm16188, Tmem243, 2010109A12Rik, Ccni, Btbd8, 2900026A02Rik, Med13l, Tbx3, Dhx37, Gm43752, Aacs, Pop7, 9130604C24Rik, Ap4m1, Mcm7, ENSMUSG00000087248, ENSMUSG00000108207,
Hmgb1, ENSMUSG00000106692, Met, Fezf1, Pot1a, Cald1, Rny3, Zfp282, Hibadh, Inmt, ENSMUSG00000101655, Slc41a3, Vgll4, Adipor2, Gm5112, Crebl2, Stk38l, Hspbp1, Fbxo46, Cyp2a22, 1600014C10Rik, Gm44573, AW146154, Gm20449, Plekha4,
Ppp1r15a, Abcc6, Ube3a, 1810008I18Rik, Gm44668, Furin, Pak1, Chrdl2, Mical2, Il4ra, Ypel3, ENSMUSG00000055323, Tmem219, Sephs2, Or13s1-ps1, Urah, Bet1l, Ric8a, Gm45785, ENSMUSG00000109029, Rab20, ENSMUSG00000096957, Ing1, Cln8, Vps36,
Letm2, ENSMUSG00000043794, Klkb1, ENSMUSG00000084954, Kxd1, Junb, Amfr, Gm15890, ENSMUSG00000110661, Lcat, Txnl4b, Dhx38, Gm47318, Slc36a4, Septin7, ENSMUSG00000111669, Bco2, Il18, Dixdc1, Clpx, Cdc50a, Mon1a, Dag1, Nicn1, Arih2,
Gm42763, Wdr48, Gm2449, Ss18l2, Stag2, Eola1, Rtl9, Gm38076, Gm28287, Gm18033, Phf3, Cnnm3, Vwa3b, Gm16151, Rnf149, Il1r1, Clk1, Gm20342, Cps1, Cnppd1, Retreg2, Acsl3, Utp14b, Mrpl44, Gm38021,
ENSMUSG00000103996, Gm15375, Capn10, ENSMUSG00000100457, Ccdc93, C4bp, Eif2d, Rbbp5, 6030442K20Rik, Tmem183a, Gm37799, Cfhr3, ENSMUSG00000100357, Colgalt2, Gm28286, Sec16b, Gm37072, Zbtb37, Gas5, Prdx6, Mpc2, Dcaf6, Atf6, ENSMUSG00000053925, ENSMUSG00000102432,
Smyd3, Gm38169, Psen2, Gm38293, Dusp10, 1700056E22Rik, Gm37887, Epm2a, Cited2, Hbs1l, Taar1, ENSMUSG00000110830, Gm18252, Gm35028, Serinc1, ENSMUSG00000094824, Gm48086, ENSMUSG00000112710, Pbld1, 4930545H06Rik, Ank3, Chchd10, Pcnt, Trappc10, Tcp11l2,
ENSMUSG00000056366, Igf1, Tmpo, Tmcc3, Gm33543, Gm36283, Phlda1, A930009A15Rik, Gns, Gm35865, Lrp1, Baz2a, Rab5b, Sec14l4, Mrps24, Meis1, Vrk2, ENSMUSG00000085772, Mat2b, Thg1l, Havcr1, Gm12185, Tgtp1, Gemin5, Irgm2,
Iba57, Pemt, Srebf1, Ulk2, Ubb, ENSMUSG00000087120, Snord118, Gm12306, Asgr2, Arrb2, ENSMUSG00000084599, Bltp2, Aldoc, Slc13a2, Ggnbp2, Bcas3, ENSMUSG00000085972, Nfe2l1, Mrpl45, Wipf2, Krt222, Eif1, Ezh1, Rdm1, ENSMUSG00000065767,
1810010H24Rik, ENSMUSG00000099630, Abca8b, Gprc5c, Ubald2, Septin9, ENSMUSG00000085548, Rptor, Rptoros, Chmp6, Id2, Gm47705, Agmo, Gm18939, ENSMUSG00000086372, Rpl21-ps3, 4930404H11Rik, Ppm1a, AI463170, 9230116L04Rik, Synj2bp, Gtf2a1, Sel1l, Gm47109, Efcab11,
Tdp1, Serpina1b, Serpina1d, Serpina1c, Atp5mj, Mir3073a, Mir3073b, Akt1, Dync2i1, Akr1c14, Nkapl, H2ac14-ps, ENSMUSG00000105238, H2bc14, H4c6, H4c3, Serpinb9, Nqo2, Ppp1r3g, ENSMUSG00000114828, ENSMUSG00000114732, Bmp6, Gcnt2, ENSMUSG00000114662, Ninj1,
Omd, Gm47585, Slc35d2, Zfp874a, Gm38307, Zfp748, Ndufs6, Mrpl36, Ftl1-ps2, Mir692-3, Gm47428, Arsk, Skic3, Jmy, Gm48452, Gm24261, Pxk, Atxn7, Anxa7, Gm32307, Gm47920, ENSMUSG00000115828, Gm49189, Gm49310, Tlr11,
Rnase4, Ang, Ndrg2, Abhd4, Oxa1l, Gm16573, Zfp395, Elp3, Sorbs3, Gm49417, Dmtn, Selenop, C9, ENSMUSG00000089639, Zfp622, Ropn1l, Gm49208, ENSMUSG00000115127, Sybu, Gm27153, Tmem71, Trappc9, Gfus, Mroh1, Gm26329,
Pla2g6, 8430426J06Rik, Gm19267, Cyp2d38-ps, Cyp2d40, Cyp2d26, Plxnb2, Ppp6r2, Kif21a, Abcd2, Bcdin3d, Gm10337, Nfe2, Gm49275, Gm15835, Anks3, Dnaaf8, Gm42477, Chrd, Thpo, Gm31583, ENSMUSG00000089705, Pigz, Heg1, Itgb5,
Nr1i2, Pla1a, Gm26019, Hunk, Olig1, 1810053B23Rik, Scaf8, Gm21926, Dynlt1b, 9530082P21Rik, Capn15, 1700022N22Rik, ENSMUSG00000117007, Pim1, Cbs, Pglyrp2, ENSMUSG00000089849, Slc29a1, Rpl7l1, Hcfc1r1-ps2, Lrg1, C3, Man2a1, Tgif1, Lpin2,
Spdyaos, Ypel5, Yipf4, Zfp36l2, Lrpprc, ENSMUSG00000117476, Cul2, Mkx, ENSMUSG00000117356, Colec12, Osbpl1a, Gm49970, Ttr, Gm16090, Ercc3, Brd8, Kif20a, Fam53c, Fgf1, Ap3s1, Atg12, Dmxl1, Gramd2b, Iigp1, Rps14,
Ccdc68, Ndufs8, Syt12, Gm37206, Atg2a, Atl3, Slc22a26, ENSMUSG00000118280, Mpeg1, Klf9, Fas, Marchf5, Cpeb3, ENSMUSG00000069554, Cyp2c72-ps, Cyp2c39, Frat2, As3mt, Gm30381, Nutf2-ps1, Dclre1a, Nhlrc2, 4930449E18Rik, ENSMUSG00000082580, ENSMUSG00000025783,
Itih2, Gm37851, Mllt10, ENSMUSG00000081648, Psd4, Ehmt1, Qsox2, Cutal, Upp2, Gm13665, Atf2, ENSMUSG00000082108, Nr1h3, ENSMUSG00000075020, Platr14, Slc12a6, ENSMUSG00000096764, Gm13975, Gm25514, Knl1, Capn3, Sqor, Zc3h6, Gm10762, ENSMUSG00000086450,
Xrn2, Foxa2, Gm28450, Edem2, ENSMUSG00000074629, D630003M21Rik, Ralgapb, Zhx3, Gm11449, Serinc3, 0610039K10Rik, Sys1, Ctsa, Neurl2, Gm14437, Gm14321, Pck1, Zfp972, Cables2, Gmeb2, Zfhx4, Sec62, ENSMUSG00000097786, ENSMUSG00000098254, Platr4,
Maml3, ENSMUSG00000083538, Gm43098, ENSMUSG00000103718, Psmd4, Gm42743, Gm20628, H2bc18, Gm24435, Gm43189, Hsd3b8, Gm9678, Dram2, Cept1, A630076J17Rik, ENSMUSG00000088185, Gm43435, Amy1, Gm43542, Rwdd3, Gm42974, Gm42822, Sh3glb1, Dnase2b, Uox,
Gm43573, ENSMUSG00000083186, ENSMUSG00000055216, Ccne2, Necab1, Bach2os, ENSMUSG00000094344, Pnrc1, ENSMUSG00000086205, Xpa, Mup22, Mup3, ENSMUSG00000085404, Slc31a2, Mir455, Tnfsf15, ENSMUSG00000095676, Gm23382, Tent5b, Aldh4a1, Zfp981, ENSMUSG00000082779, ENSMUSG00000094849, Fbxo6, Gm9768,
Tnfrsf14, Gnat3, Prkag2os1, Paxip1, Pisd, Grpel1, 2210406O10Rik, Slc2a9, Klf3, Chic2, Ugt2b1, Sult1d1, Albfm1, Rassf6, Cxcl1, Paqr3, Mir5619, Gm43545, Gbp11, Gm43818, Gm9850, Slc26a1, Hnf1a, Pxn, Suds3,
ENSMUSG00000086047, Taok3, Gm43420, Gm43412, Rcc1l, B230377A18Rik, Rfc2, Bcl7b, Gm38082, Serpine1, Mafk, Cyp3a11, Gm15739, Slc46a3, 2210417A02Rik, Gm15411, Gm43598, ENSMUSG00000097321, Casd1, Pdk4, Gm27018, ENSMUSG00000097669, Samtor, Foxp2, Aass,
C130093G08Rik, Tmem140, Tpk1, Zfp212, AI854703, Fam221a, Fam13a, Gm44389, Rmnd5a, ENSMUSG00000108344, Gm44228, Paip2b, Mxd1, Aak1, 2610306M01Rik, Copg1, Uroc1, Gm44711, ENSMUSG00000045095, Foxp1, Mtmr14, Gm43912, Depp1, Wnt5b, Slc6a12,
C1rl, Ndufa9, Gpr19, 2810454H06Rik, Pik3c2g, Amn1, Sult2a8, Cyp2b10, Cyp2a12, Akt2, ENSMUSG00000108314, Gm44744, Samd4b, Haus5, Gm21982, Hamp, Pdcd5, Dpy19l3, Gm44992, Gm7238, Myh14, Fcgrt, Saa4, Ldha, ENSMUSG00000077191,
Klf13, Gm44734, ENSMUSG00000076961, Prc1, Wdr73, Ramac, Mesd, Gm49493, Abhd17c, ENSMUSG00000097016, AI314278, Prcp, Gm15635, Hpx, Knop1, Iqck, Acsm3, Eif3c, Gm25579, Maz, Itgal, Zranb1, Tspan4, Gm49394, ENSMUSG00000099240,
Gm15353, Gm30692, Kcnu1, Slc7a2, Fgl1, Tenm3, Gm45554, Mir7240, Babam1, Lsm6, Gm45316, N4bp1, ENSMUSG00000098434, 4930513N10Rik, ENSMUSG00000060019, Ddx19b, Glg1, Hsd17b2, Gm45747, ENSMUSG00000097783, Nrp1, Mir1903, Gm10720, Casp1, Gm48478,
Gm25346, Vps26b, Ncapd3, ENSMUSG00000111771, Mpzl2, Sidt2, Apoa5, Gm47886, Stoml1, ENSMUSG00000087239, ENSMUSG00000111147, Rora, Lysmd2, Gm34829, Ttk, ENSMUSG00000096191, 9330159M07Rik, Gm26611, Gm5370, Rbp1, Tusc2, Slc38a3, Klhdc8b, Ccdc71, Nme6,
ENSMUSG00000070282, Abhd5, Wdr45, Gm45208, F9, Zfx, P2ry4, Prps1, Reps2, Gm15261
